regulation of cilium movement
Rattus norvegicus, Gene Ontology annotations

Any process that modulates the rate, frequency, or extent of cilium movement, the directed, self-propelled movement of a cilium.

Identifier: GO:0003352
Synonyms: regulation of microtubule-based flagellum movement
Parent terms: is a regulation of microtubule-based movement
Regulates: regulates cilium movement
Child terms with annotated genes: positive regulation of cilium movement (17); negative regulation of cilium movement (5); regulation of cilium beat frequency (17); regulation of cilium movement involved in cell motility (35); maintenance of ciliary planar beating movement pattern (1)
Aspect: biological process
Evidence codes: IBA biological aspect of ancestor; IEA electronic annotation; ISO sequence orthology

Genes annotated directly (4):
- Drc1 (dynein regulatory complex subunit 1): involved in, IBA
- Drc2 (dynein regulatory complex subunit 2): involved in, IBA; IEA; ISO
- Clxn (calaxin): involved in, ISO
- Cfap298 (cilia and flagella associated protein 298): involved in, IEA; ISO

Further genes annotated to more specific terms (42):
Adam7, Anxa5, Bbs1, Bbs2, Bbs4, Catsper1, Ccdc39, Ccdc40, Ccr6, Cfap20, Cfap206, Cfap43, Cfap45, Cfap69, Defb1, Dnaaf1, Dnah11, Eppin, Gas2l2, Iqcf1, Irgc, Kif9, Mkks, Odad2, Or4m1,
Prdm14, Rgn, Rnase10, Rnase9, Rsph4a, Semg1, Spag6l, Svs3a, Svs3b, Tac1, Tac3, Tac4, Tacr1, Tacr2, Tacr3, Tex101, Ttll6
